Organism: Homo sapiens
Source: Probes & Drugs

Targets (6):
- ALDH1A1 (aldehyde dehydrogenase 1 family member A1): biochemical pActivity 4.5
- HPGD (15-hydroxyprostaglandin dehydrogenase): biochemical pActivity 4.45
- HTT (huntingtin): biochemical pActivity 4.45
- KDM4E (lysine demethylase 4E): biochemical pActivity 4.7
- LMNA (lamin A/C): biochemical pActivity 7.7
- RORC (RAR related orphan receptor C): biochemical pActivity 5.65

Compound: PD227966
